# class I DNA-(apurinic or apyrimidinic site) endonuclease activity

Organism: Rattus norvegicus
Source: Gene Ontology annotations
Aspect: molecular function
Evidence codes: IEA electronic annotation; ISO sequence orthology; ISS sequence or structural similarity

Catalysis of the cleavage of an AP site 3' of the baseless site by a beta-lyase mechanism, leaving an unsaturated aldehyde, termed a 3'-(4-hydroxy-5-phospho-2-pentenal) residue, and a 5'-phosphate.

Genes annotated directly (2):
- Polb (DNA polymerase beta): enables, IEA; ISS; ISO
- Rps3 (ribosomal protein S3): enables, IEA; ISS; ISO

Genes annotated directly: enables, IEA (4):
Neil1, Neil2, Ogg1, Rps3l1

Genes annotated directly: enables, IEA; ISO (5):
Nthl1, Xrcc5, Alkbh1, Neil3, Xrcc6

Identifier: GO:0140078
Synonyms: AP site-DNA 5'-phosphomonoester-lyase activity; class I DNA-(apurinic or apyrimidinic site) lyase activity; DNA-(apurinic or apyrimidinic site) 5'-phosphomonoester-lyase activity; DNA-(apurinic or apyrimidinic site) lyase activity
Parent terms: is a DNA-(apurinic or apyrimidinic site) endonuclease activity; is a carbon-oxygen lyase activity
